Gene list: fibroblast growth factor receptor signaling pathway (GO:0008543)
Species: Caenorhabditis elegans
Database: WormEnrichr library GO Biological Process AutoRIF
Set type: genes linked to the term through PubMed papers that mention both

Genes (31):
ksr-1 unc-52 gab-1 daf-2 vang-1 vrk-1 mpk-1 daf-16 sli-1 unc-129 B0280.11 mek-2 egl-20 unc-44 egl-17 let-60 dsh-2 lin-45 unc-6 lrr-1 sem-5 rog-1 dlg-1 let-756 soc-1
let-413 let-23 clr-1 sos-1 egl-15 dbl-1
